# 15892885-tableS1a

Organism: Homo sapiens
Source: Harmonizome dataset GeneSigDB Published Gene Signatures
Set type: PubMedID
Association: gene-PubMedID associations by PubMedID of publication reporting gene signature
Measurement: association by data aggregation

Genes (84):
- ACKR1 (atypical chemokine receptor 1 (Duffy blood group))
- ADRB2 (adrenoceptor beta 2)
- ANXA2 (annexin A2)
- ANXA2P1 (annexin A2 pseudogene 1)
- AQP1 (aquaporin 1 (Colton blood group))
- ARHGAP8 (Rho GTPase activating protein 8)
- ATP8A1 (ATPase phospholipid transporting 8A1)
- BAIAP2 (BAR/IMD domain containing adaptor protein 2)
- BCAM (basal cell adhesion molecule (Lutheran blood group))
- BTG2 (BTG anti-proliferation factor 2)
- CCN1 (cellular communication network factor 1)
- CD63 (CD63 molecule)
- CETN3 (centrin 3)
- CLDN4 (claudin 4)
- CLDN5 (claudin 5)
- COL4A1 (collagen type IV alpha 1 chain)
- CSK (C-terminal Src kinase)
- CSPG4 (chondroitin sulfate proteoglycan 4)
- DAPK1 (death associated protein kinase 1)
- DUSP1 (dual specificity phosphatase 1)
- EGR1 (early growth response 1)
- EIF5 (eukaryotic translation initiation factor 5)
- EMP3 (epithelial membrane protein 3 (MAM blood group))
- FAAH (fatty acid amide hydrolase)
- FOS (Fos proto-oncogene, AP-1 transcription factor subunit)
- FOSB (FosB proto-oncogene, AP-1 transcription factor subunit)
- FOXA1 (forkhead box A1)
- FSCN1 (fascin actin-bundling protein 1)
- GAS1 (growth arrest specific 1)
- GJA1 (gap junction protein alpha 1)
- GPX3 (glutathione peroxidase 3)
- GYPC (glycophorin C (Gerbich blood group))
- H3-3A (H3.3 histone A)
- ICAM3 (intercellular adhesion molecule 3)
- IER2 (immediate early response 2)
- IFI27 (interferon alpha inducible protein 27)
- IFITM2 (interferon induced transmembrane protein 2)
- IFITM3 (interferon induced transmembrane protein 3)
- IGFBP4 (insulin like growth factor binding protein 4)
- JUN (Jun proto-oncogene, AP-1 transcription factor subunit)
- JUNB (JunB proto-oncogene, AP-1 transcription factor subunit)
- JUND (JunD proto-oncogene, AP-1 transcription factor subunit)
- KDELR1 (KDEL endoplasmic reticulum protein retention receptor 1)
- KLK3 (kallikrein related peptidase 3)
- LDHB (lactate dehydrogenase B)
- MAP1LC3B (microtubule associated protein 1 light chain 3 beta)
- MARCKSL1 (MARCKS like 1)
- MCF2L (MCF.2 cell line derived transforming sequence like)
- MSN (moesin)
- NECAB3 (N-terminal EF-hand calcium binding protein 3)
- NHERF1 (NHERF family PDZ scaffold protein 1)
- NR4A1 (nuclear receptor subfamily 4 group A member 1)
- P2RY2 (purinergic receptor P2Y2)
- PAFAH1B1 (platelet activating factor acetylhydrolase 1b regulatory subunit 1)
- PATZ1 (POZ/BTB and AT hook containing zinc finger 1)
- PGAP2 (post-GPI attachment to proteins 2)
- PLP2 (proteolipid protein 2)
- PSMD12 (proteasome 26S subunit, non-ATPase 12)
- PTP4A2 (protein tyrosine phosphatase 4A2)
- RARRES1 (retinoic acid receptor responder 1)
- RBMS1 (RNA binding motif single stranded interacting protein 1)
- REV3L (REV3 like, DNA directed polymerase zeta catalytic subunit)
- RHOQP2 (ras homolog family member Q pseudogene 2)
- SGCE (sarcoglycan epsilon)
- SH3GLB1 (SH3 domain containing GRB2 like, endophilin B1)
- SHBG (sex hormone binding globulin)
- SHC1 (SHC adaptor protein 1)
- SIPA1L3 (signal induced proliferation associated 1 like 3)
- SLC39A14 (solute carrier family 39 member 14)
- SPINT1 (serine peptidase inhibitor, Kunitz type 1)
- ST14 (ST14 transmembrane serine protease matriptase)
- STIL (STIL centriolar assembly protein)
- TGFBR2 (transforming growth factor beta receptor 2)
- TMEM87A (transmembrane protein 87A)
- TNC (tenascin C)
- TNFRSF1A (TNF receptor superfamily member 1A)
- TP53I11 (tumor protein p53 inducible protein 11)
- TRAF4 (TNF receptor associated factor 4)
- TRIB1 (tribbles pseudokinase 1)
- VAMP5 (vesicle associated membrane protein 5)
- VWF (von Willebrand factor)
- WDR1 (WD repeat domain 1)
- YBX1 (Y-box binding protein 1)
- ZFP36 (ZFP36 zinc finger CCCH-type)

Study: PMID:15892885
Link: http://genesigdb.org/genesigdb/signaturedetail.jsp?signatureId=15892885-tableS1a
